post-mRNA release spliceosomal complex
Candida dubliniensis CD36, Gene Ontology annotations

A spliceosomal complex that is formed following the release of the spliced product from the post-spliceosomal complex and contains the excised intron and three snRNPs, either U2 or U12, U5, and either U6 or U6atac.

Identifier: GO:0071014
Parent terms: is a spliceosomal complex
Aspect: cellular component
Evidence codes: IEA electronic annotation

Genes annotated directly: part of, IEA (16):
CD36_18520, CD36_01950, CD36_52900, SSA2, CD36_10580, CD36_33130, CD36_24560, CD36_60460, SMD2, CD36_02700, BUD31, CD36_11810, CD36_87390, HSP60, SMD3, CD36_03170
